Organism: Xenopus tropicalis
Source: Gene Ontology annotations
Aspect: biological process
Evidence codes: IBA biological aspect of ancestor

Genes annotated directly (1):
- actc1 (actin, alpha, cardiac muscle 1): involved in, IBA

Further genes annotated to more specific terms (1):
- LOC100485637 (myosin-7)

GO term: actin-myosin filament sliding
The sliding movement of actin thin filaments and myosin thick filaments past each other.
Identifier: GO:0033275
Parent terms: is a actin-mediated cell contraction
Child terms with annotated genes: muscle filament sliding (1)
